Organism: Homo sapiens
Source: Human Phenotype Ontology gene annotations

Genes with this phenotype in their diseases (29):
- CARD10 (caspase recruitment domain family member 10): immunodeficiency 89 and autoimmunity (OMIM:619632, 2/2)
- CASP10 (caspase 10): Autoimmune lymphoproliferative syndrome (ORPHA:3261, frequent); autoimmune lymphoproliferative syndrome type 2A (OMIM:603909)
- CCND1 (cyclin D1): Multiple myeloma (ORPHA:29073, frequent)
- CD247 (CD247 molecule): immunodeficiency 25 (OMIM:610163, 1/1)
- COPZ1 (coat protein complex I subunit zeta 1): severe congenital neutropenia 12 (OMIM:621439, 2/3)
- DMRT2 (doublesex and mab-3 related transcription factor 2): spondylocostal dysostosis 7 (OMIM:621523, 1/1)
- DOCK8 (dedicator of cytokinesis 8): combined immunodeficiency due to DOCK8 deficiency (OMIM:243700, 6/11)
- FAS (Fas cell surface death receptor): Autoimmune lymphoproliferative syndrome (ORPHA:3261, frequent); autoimmune lymphoproliferative syndrome type 1 (OMIM:601859)
- FASLG (Fas ligand): Autoimmune lymphoproliferative syndrome (ORPHA:3261, frequent); autoimmune lymphoproliferative syndrome type 1 (OMIM:601859)
- IFNGR1 (interferon gamma receptor 1): immunodeficiency 27A (OMIM:209950)
- IKBKG (inhibitor of nuclear factor kappa B kinase regulatory subunit gamma): Hypohidrotic ectodermal dysplasia with immunodeficiency (ORPHA:98813, occasional)
- IL2RB (interleukin 2 receptor subunit beta): immunodeficiency 63 with lymphoproliferation and autoimmunity (OMIM:618495, 2/2)
- IL2RG (interleukin 2 receptor subunit gamma): T-B+NK- severe combined immunodeficiency due to gamma chain deficiency (ORPHA:276, very rare)
- IL7R (interleukin 7 receptor): T-B+NK+ severe combined immunodeficiency due to IL-7Ralpha deficiency (ORPHA:169154, occasional)
- IPO8 (importin 8): VISS syndrome (OMIM:619472, 3/3)
- ITGAV (integrin subunit alpha V): immune dysregulation, neurodevelopmental defects, and colitis (OMIM:621375, 1/2)
- ITPR3 (inositol 1,4,5-trisphosphate receptor type 3): immunodeficiency 133 (OMIM:621254, 1/2)
- NCKAP1L (NCK associated protein 1 like): immunodeficiency 72 with autoinflammation (OMIM:618982, 3/5)
- NFKBIA (NFKB inhibitor alpha): Hypohidrotic ectodermal dysplasia with immunodeficiency (ORPHA:98813, occasional)
- NLRP1 (NLR family pyrin domain containing 1): autoinflammation with arthritis and dyskeratosis (OMIM:617388, 1/3)
- PDCD1 (programmed cell death 1): autoimmune disease with susceptibility to mycobacterium tuberculosis (OMIM:621004, 1/1)
- PGM3 (phosphoglucomutase 3): PGM3-CDG (ORPHA:443811, frequent); immunodeficiency 23 (OMIM:615816, 3/9)
- POMP (proteasome maturation protein): proteasome-associated autoinflammatory syndrome 2 (OMIM:618048, 2/2)
- PSMB8 (proteasome 20S subunit beta 8): proteasome-associated autoinflammatory syndrome 1 (OMIM:256040, 3/3)
- RASGRP1 (RAS guanyl releasing protein 1): immunodeficiency 64 (OMIM:618534, 2/2)
- STING1 (stimulator of interferon response cGAMP interactor 1): STING-associated vasculopathy with onset in infancy (OMIM:615934, 5/5)
- TGFB1 (transforming growth factor beta 1): inflammatory bowel disease, immunodeficiency, and encephalopathy (OMIM:618213, 1/3)
- TPP2 (tripeptidyl peptidase 2): immunodeficiency 78 with autoimmunity and developmental delay (OMIM:619220, 2/2)
- TRAF3 (TNF receptor associated factor 3): immunodeficiency 132B (OMIM:621096, 7/9)

Further genes annotated to more specific terms (3):
- IFIH1 (interferon induced with helicase C domain 1)
- SEC61A1 (SEC61 translocon subunit alpha 1)
- STIM1 (stromal interaction molecule 1)

Phenotype: Increased circulating IgG concentration
An abnormally increased level of immunoglobulin G in blood.
Identifier: HP:0003237
Synonyms: Increased circulating IgG level; Increased IgG level; Increased levels of IgG; Increased total IgG in blood
Parent terms: is a Increased circulating immunoglobulin concentration; is a Abnormal circulating IgG concentration
Child terms with annotated genes: Increased circulating IgG subclass concentration (3)
